Organism: Homo sapiens
Source: miEAA, NPInter mature

microRNAs (6):
- hsa-miR-593-3p
- hsa-miR-875-3p
- hsa-miR-631
- hsa-miR-619-3p
- hsa-miR-214-5p
- hsa-miR-492

microRNA set: CAPN10
